Compound: FITC
Species: Homo sapiens
Database: DSigDB
Evidence: text mining of abstracts

Genes named with it (67):
- KRT6B (keratin 6B): PMID 22915363, 20151452, 21290342, 24596636, 24254379, 24895689
- CASP8 (caspase 8): PMID 22289270, 24336110, 22134407, 20333722, 23257437, 24523856
- CD8A (CD8 subunit alpha): PMID 22173900, 22448237, 20438760, 23493369, 23874771, 24288007
- PTPRC (protein tyrosine phosphatase receptor type C): PMID 21421009, 23974359, 21781971, 23283833, 21069261, 24596636
- DDR2 (discoidin domain receptor tyrosine kinase 2): PMID 19962894, 20573471, 22962720, 20824160, 21803128
- CYLD (CYLD lysine 63 deubiquitinase): PMID 22487227, 20602413, 22962738, 20302096, 21319241, 24665978
- NFKB2 (nuclear factor kappa B subunit 2): PMID 23080520, 21195157, 20417264, 23543448, 24523856, 23734186
- EGFR (epidermal growth factor receptor): PMID 24245112, 22791645, 23626467, 20801634, 20093229, 24693197
- CD44 (CD44 molecule (IN blood group)): PMID 24462358, 23287794, 23471500, 22339642, 21689554
- ERBB2 (erb-b2 receptor tyrosine kinase 2): PMID 20801634, 23212129, 20093229, 21843210, 23032741
- AURKB (aurora kinase B): PMID 25059172, 23680555, 24288007, 21762625, 21595935, 22338049
- VEGFA (vascular endothelial growth factor A): PMID 21591338, 21091632, 19425046, 20929719, 21296593, 22058329
- MMP9 (matrix metallopeptidase 9): PMID 21762625, 23581594, 23581594, 22885994, 24256679, 23987010
- OPTN (optineurin): PMID 21730960, 22348532, 20354465, 21195157, 23463550, 21479174
- PARP2 (poly(ADP-ribose) polymerase 2): PMID 21259053, 22179721, 23064721, 22528234, 24247527, 22965801
- PGP (phosphoglycolate phosphatase): PMID 21972096, 21246725, 24940761, 24914277, 22079179, 20599633
- MMP2 (matrix metallopeptidase 2): PMID 22621307, 20452393, 20452393, 21362318, 21362318, 22293781
- TLR4 (toll like receptor 4): PMID 21092506, 21092506, 22333045, 21919033, 20374005, 20374005
- KDR (kinase insert domain receptor): PMID 19425046, 19425046, 23703397, 22002459, 22002459, 22983702
- ROS1 (ROS proto-oncogene 1, receptor tyrosine kinase): PMID 22078445, 23041250, 22275801, 22861001, 22194052, 22185222
- INS (insulin): PMID 22272138, 23848226, 22698833, 24370377, 21449317, 22537190
- OCLN (occludin): PMID 24604851, 22722904, 23308387, 22529961, 23257957, 21178141
- CCR7 (C-C motif chemokine receptor 7): PMID 20955735, 24600553, 24006262, 24288007, 22634621, 23899882
- MMEL1 (membrane metalloendopeptidase like 1): PMID 20602417, 21034320, 21034320, 20122276, 20122276, 24769117
- BCL2 (BCL2 apoptosis regulator): PMID 20619097, 23943012, 24955161, 23839115, 20416158, 22285729
- IL27 (interleukin 27): PMID 21530683, 21530683, 19907432, 21479174, 21479174, 21479174
- ICAM1 (intercellular adhesion molecule 1): PMID 21611107, 20182448, 22572178, 22572178, 20679826, 21596851
- HPD (4-hydroxyphenylpyruvate dioxygenase): PMID 20119635, 22939769, 24278348, 24336110, 21215341, 23740520
- CLDN7 (claudin 7): PMID 22722904, 23297384, 23308387, 22529961, 22656319, 23588236
- TP53 (tumor protein p53): PMID 22340787, 23943012, 20878126, 21290342, 24278348, 23460500
- SCD (stearoyl-CoA desaturase): PMID 23974359, 23974359, 21531199, 21531199, 24468548, 22360692
- NFKB1 (nuclear factor kappa B subunit 1): PMID 20135689, 19922418, 20417264, 20346213, 20594324
- IL4 (interleukin 4): PMID 21050944, 24027662, 19840837, 19907432, 19909375, 21943174
- ATP8A2 (ATPase phospholipid transporting 8A2): PMID 24599422, 22977248, 21109002, 24090426, 20833782, 23974359
- CD4 (CD4 molecule): PMID 22173900, 19591245, 20522244, 21530683, 23884312, 20438760
- CYCS (cytochrome c, somatic): PMID 24077318, 22289270, 21565357, 24179991, 22188099, 23936593
- PRSS3 (serine protease 3): PMID 20420904, 24568176, 20362519, 20467189, 21055741, 24274278
- IL6 (interleukin 6): PMID 23308387, 23080520, 21195157, 22415765, 22634621, 23320135
- IL2RA (interleukin 2 receptor subunit alpha): PMID 23354908, 20522244, 23884312, 23874771, 21127133
- BBS9 (Bardet-Biedl syndrome 9): PMID 21376973, 20156418, 22825750, 24611965, 23227122
- F9 (coagulation factor IX): PMID 21614896, 24179991, 24764453, 20651277, 21034320, 20148651
- IRF6 (interferon regulatory factor 6): PMID 20550687, 21766387, 21592990, 23983226, 21651853, 24357352
- NELFCD (negative elongation factor complex member C/D): PMID 22466557, 20567134, 20182448, 23656737, 19922418, 19909375
- DNTT (DNA nucleotidylexotransferase): PMID 21769298, 22110078, 20361499, 21782000, 23912239
- ALB (albumin): PMID 22571354, 21214288, 21122139, 24252760, 20039393, 24222758
- CASP3 (caspase 3): PMID 23382052, 21816083, 23789580, 23789580, 22776404, 24130754
- ACKR5 (atypical chemokine receptor 5): PMID 20693382, 20683396, 23320135, 23543448, 24324683, 23844009
- CASP9 (caspase 9): PMID 24955161, 24336110, 22134407, 23936593, 24737008, 21462379
- RHO (rhodopsin): PMID 22871841, 20711713, 20868732, 20420865, 22374727, 24789225
- MPO (myeloperoxidase): PMID 20567134, 23989867, 23320135, 22647055, 21595935, 23463550
- IL10 (interleukin 10): PMID 21050944, 23656737, 22634621, 23812300, 24468592, 24324683
- CDH2 (cadherin 2): PMID 24391944, 19797215, 22656319, 23588236, 21127133, 20824160
- LIF (LIF interleukin 6 family cytokine): PMID 24114689, 22996798, 22648817, 21246725, 21254134, 20358537
- CD86 (CD86 molecule): PMID 24600553, 19845798, 21893045, 22634621, 19909375, 24468592
- CDT1 (chromatin licensing and DNA replication factor 1): PMID 23089576, 22234826, 22223515, 22223515, 22223515, 23618585
- ABCA1 (ATP binding cassette subfamily A member 1): PMID 20929719, 21896500, 20683396, 20066738, 21909619, 23734186
- ELF3 (E74 like ETS transcription factor 3): PMID 21468587, 22791645, 23912689, 21752529, 23460500, 21462379
- GCK (glucokinase): PMID 21906788, 20234115, 23807234, 22188439, 19839984
- TJP1 (tight junction protein 1): PMID 22722904, 23297384, 22529961, 23257957, 25019507, 20700133
- POLD4 (DNA polymerase delta 4, accessory subunit): PMID 22219652, 22554524, 24297047, 23844009, 23740520, 22965801
- TNF (tumor necrosis factor): PMID 22949376, 20138636, 22306208, 20417264, 24738256, 22996158
- HSPA4 (heat shock protein family A (Hsp70) member 4): PMID 21468587, 23049238, 22595444, 22360692, 24337851
- CCL21 (C-C motif chemokine ligand 21): PMID 24006262, 22044682, 23899882, 21596851, 23895590
- MAPK3 (mitogen-activated protein kinase 3): PMID 21896500, 21896500, 22360962, 21762625, 20979800, 20979800
- HBB (hemoglobin subunit beta): PMID 24077318, 20856173, 24179991, 24274278, 21063114, 20399714
- LYZ (lysozyme): PMID 24388144, 21677944, 21449696, 21565357, 20727730, 23989867
- LDHA (lactate dehydrogenase A): PMID 20619329, 19945746, 23089576, 21820027, 23707468, 22134407
